Organism: Homo sapiens
Source: miEAA, GO Annotations indirect mature

microRNAs (12):
- hsa-miR-3689b-5p
- hsa-miR-5586-5p
- hsa-miR-4679
- hsa-miR-4530
- hsa-miR-338-3p
- hsa-miR-196a-5p
- hsa-miR-3065-3p
- hsa-miR-3689a-5p
- hsa-miR-6804-3p
- hsa-miR-5701
- hsa-miR-3689e
- hsa-miR-3689f

microRNA set: basic amino acid transmembrane transport (GO:1990822)
